Organism: Aspergillus nidulans FGSC A4
Source: Gene Ontology annotations
Aspect: molecular function
Evidence codes: IBA biological aspect of ancestor; IEA electronic annotation

Genes annotated directly (2):
- ANIA_06139: enables, IBA; IEA
- ANIA_06530 (lysophospholipid acyltransferase): enables, IBA; IEA

GO term: 1-acylglycerol-3-phosphate O-acyltransferase activity
Catalysis of the reaction: acyl-CoA + 1-acyl-sn-glycerol-3-phosphate = CoA + 1,2-diacyl-sn-glycerol-3-phosphate.
Identifier: GO:0003841
Synonyms: 1-acyl-sn-glycerol-3-phosphate acyltransferase activity; lysophosphatidate acyltransferase activity
Parent terms: is a acylglycerol O-acyltransferase activity; is a lysophosphatidic acid acyltransferase activity
